fat cell differentiation
Bos taurus, Gene Ontology annotations

The process in which a relatively unspecialized cell acquires specialized features of an adipocyte, an animal connective tissue cell specialized for the synthesis and storage of fat.

Identifier: GO:0045444
Synonyms: adipocyte cell differentiation; adipocyte differentiation; adipose cell differentiation
Parent terms: is a cell differentiation
Child terms with annotated genes: white fat cell differentiation (8); brown fat cell differentiation (11); beige fat cell differentiation (1)
Aspect: biological process
Evidence codes: IBA biological aspect of ancestor; IEA electronic annotation; ISS sequence or structural similarity

Genes annotated directly (9):
- CBY1 (chibby 1, beta catenin antagonist): involved in, IEA; ISS
- PSMB8 (proteasome 20S subunit beta 8): involved in, IEA; ISS
- CLIP3 (CAP-Gly domain containing linker protein 3): involved in, ISS; IEA
- INHBB (inhibin subunit beta B): involved in, IEA; ISS
- TMEM120A (transmembrane protein 120A): involved in, IEA; ISS; IBA
- TMEM120B (transmembrane protein 120B): involved in, ISS; IBA
- RETN (resistin): involved in, IBA
- FITM2 (fat storage inducing transmembrane protein 2): involved in, ISS; IEA
- FITM1 (fat storage inducing transmembrane protein 1): involved in, IBA; IEA

Genes annotated directly: involved in, IEA (24):
- ADIG (adipogenin)
- ALOXE3 (arachidonate lipoxygenase 3)
- ARL6 (ADP ribosylation factor like GTPase 6)
- ATF5 (activating transcription factor 5)
- BBS1 (Bardet-Biedl syndrome 1)
- BBS2 (Bardet-Biedl syndrome 2)
- BBS4 (Bardet-Biedl syndrome 4)
- C1QTNF3 (C1q and TNF related 3)
- CIDEA (cell death inducing DFFA like effector a)
- CNTN2 (contactin 2)
- EGR2 (early growth response 2)
- EP300 (E1A binding protein p300)
- GATA2 (GATA binding protein 2)
- GDF10 (growth differentiation factor 10)
- GLIS1 (GLIS family zinc finger 1)
- KLF4 (KLF transcription factor 4)
- MKKS (MKKS centrosomal shuttling protein)
- NR4A3 (nuclear receptor subfamily 4 group A member 3)
- PIAS1 (protein inhibitor of activated STAT 1)
- SENP2 (SUMO specific peptidase 2)
- STEAP4 (STEAP4 metalloreductase)
- TLE3 (TLE family member 3, transcriptional corepressor)
- TRIM32 (tripartite motif containing 32)
- ZFPM2 (zinc finger protein, FOG family member 2)

Genes annotated directly: involved in, ISS (7):
HMGA2, CEBPA, BSCL2, GDF6, NR4A1, NR4A2, MEST

Further genes annotated to more specific terms (14):
BCAT2, SLC39A13, ZNF423, ADIPOQ, ATF2, CEBPB, ZNF516, SIRT1, PTGS2, FABP4, YTHDC1, SACK1A, CTBP2, PPARG
